Organism: Homo sapiens
Source: Harmonizome dataset PFOCR Pathway Figure Associations 2024
Set type: pathway
Association: protein-pathway associations extracted from figures in published literature
Measurement: association by literature curation

Genes (17):
- PEX5 (peroxisomal biogenesis factor 5)
- PTS (6-pyruvoyltetrahydropterin synthase)
- MPV17 (mitochondrial inner membrane protein MPV17)
- PEX7 (peroxisomal biogenesis factor 7)
- PXMP4 (peroxisomal membrane protein 4)
- PEX16 (peroxisomal biogenesis factor 16)
- PEX1 (peroxisomal biogenesis factor 1)
- PEX19 (peroxisomal biogenesis factor 19)
- PEX2 (peroxisomal biogenesis factor 2)
- PXMP2 (peroxisomal membrane protein 2)
- PEX14 (peroxisomal biogenesis factor 14)
- PEX6 (peroxisomal biogenesis factor 6)
- PEX3 (peroxisomal biogenesis factor 3)
- PEX12 (peroxisomal biogenesis factor 12)
- PEX26 (peroxisomal biogenesis factor 26)
- PEX13 (peroxisomal biogenesis factor 13)
- PEX10 (peroxisomal biogenesis factor 10)

Set: PMC10837142__F7
Peroxisome biogenesis pathway in T (Pathway Figure Optical Character Recognition, )
Study: PMC10837142
Link: https://pfocr.wikipathways.org/figures/PMC10837142__F7.html
